GO0008076 voltage gated potassium channel complex
Homo sapiens, miEAA, miRWalk GO mature

microRNAs (32):
- hsa-let-7b-5p
- hsa-miR-1-3p
- hsa-miR-101-3p
- hsa-miR-103a-3p
- hsa-miR-124-3p
- hsa-miR-125b-5p
- hsa-miR-128-3p
- hsa-miR-132-3p
- hsa-miR-133a-3p
- hsa-miR-133b
- hsa-miR-142-3p
- hsa-miR-148b-3p
- hsa-miR-16-5p
- hsa-miR-192-5p
- hsa-miR-211-5p
- hsa-miR-215-5p
- hsa-miR-218-5p
- hsa-miR-24-3p
- hsa-miR-26b-5p
- hsa-miR-296-3p
- hsa-miR-30a-5p
- hsa-miR-324-5p
- hsa-miR-335-5p
- hsa-miR-33a-5p
- hsa-miR-340-5p
- hsa-miR-361-3p
- hsa-miR-375-3p
- hsa-miR-449c-5p
- hsa-miR-484
- hsa-miR-7-5p
- hsa-miR-92a-3p
- hsa-miR-99b-5p
